Nfib (nuclear factor I/B) (part 1 of 4)
Mus musculus, UniBind robust binding sites

Method: ChIP-seq peaks with a well-placed motif match, within 1000 bases of a transcription start site; from most of the collection's experiments

Genes with a site, most supported first (9530):
Mrpl15, Tcea1, Rgs20, Atp6v1h, Rb1cc1, ENSMUSG00000090031, Gm37489, Pcmtd1, ENSMUSG00000097797, Rrs1, ENSMUSG00000079671, Mybl1, Sgk3, Snhg6, Arfgef1, Ncoa2, Lactb2, Kcnb2, Terf1, Sbspon, Rdh10, Rpl7, Gm28095, Ube2w, Eloc,
D030040B21Rik, Tmem70, Ly96, Jph1, Pi15, Mcm3, Efhc1, Tram2, Gm28287, ENSMUSG00000102766, Ogfrl1, Lmbrd1, Prim2, 1700001G17Rik, Rab23, Dst, Imp4, Vma22, Ptpn18, Arhgef4, Fam168b, Plekhb2, 1110002O04Rik, Gm38049, Uggt1,
Arid5a, Kansl3, Lman2l, Cnnm4, Cnnm3, Gm38033, Ankrd39, Sema4c, ENSMUSG00000087589, Fam178b, Gm38115, Tmem131, Vwa3b, Inpp4a, ENSMUSG00000102231, Unc50, Coa5, Mgat4a, Tsga10, Gm26805, Eif5b, Txndc9, Rev1, Gm16151, Aff3,
ENSMUSG00000103531, Gm3617, Tbc1d8, ENSMUSG00000102471, ENSMUSG00000097083, Map4k4, Il1r1, Il1rl2, Il18r1, Slc9a2, Slc67a2, Mrps9, AI597479, Tgfbrap1, Fhl2, Uxs1, Tpp2, Poglut2, Bivm, Ercc5, Slc40a1, Gm28151, Cavin2, ENSMUSG00000101702, Gm37535,
Gm31812, Stat1, Gls, Gm5975, Nab1, Gm28178, Nemp2, Mfsd6, Inpp1, Akap19, Ormdl1, Pms1, Gm28778, Asnsd1, Gm28551, Asdurf, Ccdc150, Gtf3c3, Pgap1, Ankrd44, Coq10b, ENSMUSG00000103030, Hspd1, Hspe1, Mob4,
ENSMUSG00000061863, Plcl1, Satb2, ENSMUSG00000104310, Spats2l, Kctd18, Sgo2a, Aox1, Aox4, Bzw1, Clk1, Orc2, Gm15834, Ndufb3, Hycc2, Cflar, Stradb, Trak2, Tmem237, ENSMUSG00000097573, Fzd7, Gm973, Gm28411, Wdr12, Nbeal1,
Cyp20a1, Raph1, ENSMUSG00000100811, Ino80d, Ino80dos, Fastkd2, Mdh1b, Creb1, Mettl21a, Gm28982, Ccnyl1, 2810408I11Rik, ENSMUSG00000102140, Fzd5, Abca12, ENSMUSG00000094050, Tmem169, Pecr, Igfbp2, Igfbp5, ENSMUSG00000099877, Gm29186, ENSMUSG00000100444, Tns1, Rufy4,
Gm37503, Gm29358, Gm37931, Pnkd, Cnot9, Usp37, Zfp142, Bcs1l, Rnf25, Stk36, Prkag3, Wnt10a, Mir375, Zfand2b, Abcb6, Ankzf1, Atg9a, ENSMUSG00000099204, Tuba4a, A630095N17Rik, Dnajb2, Gm28294, Dnpep, Chpf, Tmem198,
Obsl1, Stk11ip, Epha4, Gm28386, Gm28387, Gm29187, Mrpl44, 2310015K22Rik, Irs1, ENSMUSG00000065055, 9930111H07Rik, Itm2c, Psmd1, Nucleolin, ENSMUSG00000073627, Ptma, Pde6d, Cops7b, Dis3l2, Gm38010, Eif4e2, Gigyf2, Ngef, Neu2, Inpp5d,
Atg16l1, ENSMUSG00000095942, Ugt1a8, Ugt1a7c, Ugt1a6b, Ugt1a6a, Ugt1a1, Hjurp, Gm29538, ENSMUSG00000099544, Sh3bp4, Agap1, ENSMUSG00000101662, Drc11, 4930434B07Rik, Gm38277, Gm28723, ENSMUSG00000098368, Cops8, Rab17, Lrrfip1, Ramp1, Ube2f, Scly, Ilkap,
ENSMUSG00000100253, Hes6, Per2, Gm19085, Ift54, Asb1, Hdac4, Gm29099, Ndufa10, Cops9, Gm29483, Gpc1, Ankmy1, Capn10, Mab21l4, Sned1, Mterf4, Gm28535, Pask, Ppp1r7, Hdlbp, Septin2, Sept2, Farp2, Bok,
Thap4, Atg4b, Dtymk, Ing5, D2hgdh, Macir, Gm53038, Gin1, Ppip5k2, Pam, Gm17634, Rnf152, Relch, Pign, Zcchc2, Gm7160, Bcl2, Kdsr, Serpinb5, Serpinb2, Serpinb10, Gm28282, Dsel, Tsn, Nifk,
Clasp1, Rnu4atac, ENSMUSG00000107722, Tfcp2l1, ENSMUSG00000101179, Inhbb, Gm27184, Tmem185b, 3830432H09Rik, Tmem177, Dbi, ENSMUSG00000101386, Gm28706, Slc35f5, Nckap5, Mgat5, Ccnt2, 2900009J06Rik, Rab3gap1, Ubxn4, Mcm6, Dars1, Cxcr4, Pfkfb2, Gm29427,
AA986860, Gm28857, ENSMUSG00000086706, Dyrk3, Eif2d, Rassf5, Srgap2, Fam72a, Rab7b, Slc41a1, Nucks1, Elk4, Lemd1, Klhdc8a, Nuak2, Tmcc2, Dstyk, Rbbp5, 6030442K20Rik, Pik3c2b, ENSMUSG00000101102, Plekha6, Zbed6, Zc3h11a, Gm37368,
Atp2b4, Prelp, Gm1627, Btg2, Gm38140, Tmem183a, Cyb5r1, Adipor1, Klhl12, Gm37935, Rabif, Kdm5b, Ppp1r12b, Ube2t, Lgr6, Ptpn7, Ptprv, Arl8a, Gm26642, Elf3, Timm17a, Nav1, Csrp1, Phlda3, Tnni1,
Gm28883, Pkp1, Tmem9, Kif21b, Gm15850, Gm26568, Inava, Gpr25, Gm26781, Ddx59, 9230116N13Rik, Zfp281, Platr23, ENSMUSG00000102277, Nek7, Lhx9, Zbtb41, Cdc73, Glrx2, Uchl5, Ro60, Gm29170, Rgs2, Ptgs2, Ptgs2os,
Ivns1abp, ENSMUSG00000100954, Niban1, 1700025G04Rik, Tsen15, Arpc5, Rgl1, Smg7, Lamc2, Shcbp1l, Npl, Glul, Teddm2, Mir8114, A830008E24Rik, Zfp648, Gm9530, Stx6, BC034090, Qsox1, Cep350, ENSMUSG00000102833, Tor1aip1, Tor1aip2, Abl2,
Tor3a, Ralgps2, ENSMUSG00000101905, Cop1, Mrps14, Cacybp, 4933417C20Rik, Gm36975, Rabgap1l, Rc3h1, Zbtb37, Gas5, Cenpl, Dars2, Prdx6, Tnfsf4, Tnfsf18, Suco, Pigc, Gm38304, Dnm3, ENSMUSG00000066752, Mettl13, Vamp4, Prrc2c,
Gorab, Scyl3, Slc19a2, Nme7, Blzf1, Atp1b1, Gm37184, Gm32569, Sft2d2, Gpr161, Mpc2, Dcaf6, Gm38210, Mpzl1, Creg1, ENSMUSG00000091393, Tada1, Pogk, Fam78b, Gm16701, Uck2, ENSMUSG00000102909, Tmco1, Mgst3, Nuf2,
Nos1ap, Olfml2b, Dusp12, Gm26620, ENSMUSG00000099119, Mpz, Sdhc, Ndufs2, B4galt3, Ppox, Usp21, Dedd, Nectin4, Usf1, F11r, Alyref2, ENSMUSG00000094668, ENSMUSG00000091993, Vangl2, Dcaf8, Pea15a, Igsf8, Pigm, Igsf9, 4933439K11Rik,
Vsig8, Cadm3, Opn3, Chml, Sdccag8, Cep170, Gm37858, Adss2, Cox20, ENSMUSG00000086350, Hnrnpu, Gm38300, Drc8, Kif26b, Tfb2m, Cnst, Ahctf1, ENSMUSG00000073486, Coq8a, Psen2, Gm31728, Itpkb, ENSMUSG00000055676, Stum, Parp1,
Sde2, Pycr2, Tmem63a, ENSMUSG00000085563, Ephx1, Nvl, Cnih4, Wdr26, Cnih3, Ccdc121rt1, Lbr, Degs1, Fbxo28, Trp53bp2, ENSMUSG00000073482, ENSMUSG00000102234, Capn2, Tlr5, Disp1, Aida, Brox, Mia3, Dusp10, 1700056E22Rik, Mir1981,
Mtarc2, C130074G19Rik, Mark1, Iars2, Gm37785, Eprs1, ENSMUSG00000097261, Gm38268, Tgfb2, Gm29491, Spata17, Gpatch2, Ush2a, Kctd3, Kcnk2, ENSMUSG00000104507, Ptpn14, Gm37422, Rps6kc1, Flvcr1, ENSMUSG00000097845, Tatdn3, Nsl1, Batf3, Atf3,
D730003I15Rik, Ppp2r5a, Ints7, Dtl, Lpgat1, Nek2, Gm38037, Slc30a1, 1700034H15Rik, Gm10516, Gm37055, Hhat, A730013G03Rik, Sertad4, Gm15867, Syt14, Irf6, A130010J15Rik, Lamb3, Mir205hg, ENSMUSG00000103776, Cd34, A330023F24Rik, Gm16897, Cd46,
H60c, Plekhg1, Mthfd1l, Akap12, Zbtb2, Gm21781, Rmnd1, Dcph1, Fbxo5, Pcmt1, Ppil4, Ginm1, Gm48614, Sash1, Stxbp5, ENSMUSG00000112146, Adgb, Rab32, Shprh, Epm2a, Utrn, Ltv1, Fuca2, Aig1, Hivep2,
Gm28289, ENSMUSG00000111888, Adgrg6, Cited2, Heca, Abracl, Reps1, Hebp2, Perp, Tnfaip3, Ifngr1, Map3k5, Bclaf1, ENSMUSG00000069713, Mtfr2, Ahi1, Hbs1l, Sgk1, Ccn2, ENSMUSG00000087400, Enpp1, Med23, L3mbtl3, ENSMUSG00000111950, Gm17917,
Ptprk, Echdc1, ENSMUSG00000110830, Rnf146, Gm30698, Trmt11, Ncoa7, Hey2, Hddc2, Rnf217, Nkain2, Zup1, Rwdd1, Gm48045, Trappc3l, Calhm5, Tspyl1, Tspyl4, Frk, Hdac2, Lama4, ENSMUSG00000085799, Gm16364, Traf3ip2, Gm8055,
Slc16a10, Gtf3c6, ENSMUSG00000065870, Snord3a, Amd1, Cdk19, Ddo, Smpd2, Ppil6, Cd164, ENSMUSG00000090708, Ccdc162, Sesn1, Snx3, Ostm1, Sec63, ENSMUSG00000111293, Pdss2, Bend3, ENSMUSG00000111368, Cd24a, Qrsl1, Rtn4ip1, Crybg1, ENSMUSG00000075162,
Atg5, Gm47388, Prep, Popdc3, Gm15934, Hace1, Ascc3, Dcbld1, Gopc, Gm47580, Nus1, Cep85l, Gm47641, Asf1a, Mcm9, Gja1, Serinc1, Gcc2, Lims1, Ccdc138, Septin10, Sowahc, Mcu, ENSMUSG00000071280, Spock2,
Chst3, Vsir, Slc29a3, Unc5b, Sgpl1, Adamts14, Eif4ebp2, Lrrc20, Ppa1, Tysnd1, Fam241b, Hk1, Hk1os, Kifbp, Ddx21, Gm47257, Ddx50, Slc25a16, Hnrnph3, Pbld2, Herc4, ENSMUSG00000045391, Dnajc12, Reep3, Jmjd1c,
Nrbf2, Egr2, Ado, Zfp365, Arid5b, Cabcoco1, Rhobtb1, A930033H14Rik, Cdk1, Ank3, Ccdc6, Mrln, Fam13c, Ipmk, Gnaz, Rab36, Bcr, Upb1, Gm48148, Snrpd3, Gucd1, Lrrc75b, Ggt5, ENSMUSG00000055872, Susd2,
Ddt, Mif, Derl3, Smarcb1, S100b, Dip2a, Lss, Col6a1, Gm48276, Pcbp3, Gm35721, Col18a1, Pofut2, Gm10941, Slx9, Trpm2, Cfap410, Pfkl, Dnmt3l, Aire, Icosl, Gatd3a, Trappc10, Agpat3, Gm47992,
Pdxk, Hacl2, Casp14, Plpp2, Polrmt, Rnf126, Fstl3, Prss57, Gm48495, Ptbp1, E130317F20Rik, Wdr18, Tmem259, ENSMUSG00000095615, Abca7, Polr2e, Gpx4, Sbno2, Stk11, Cbarp, Atp5f1d, Cirbp, Gamt, Rps15, 2310011J03Rik,
Adamtsl5, Mbd3, Uqcr11, Tcf3, Klf16, Mknk2, Dot1l, Sf3a2, Plekhj1, Sppl2b, Lsm7, Timm13, Lmnb2, Slc39a3, Sgta, Zbtb7a, Pias4, Eef2, Zfr2, Pip5k1c, Cactin, Hmg20b, Mfsd12, Mir1191b, Nfic,
Tle6, Sirt6, Ankrd24, ENSMUSG00000112110, Zfp938, Uqcc6, Glt8d2, Hcfc2, Nfyb, 1700028I16Rik, Gm47073, Txnrd1, Gm38560, Chst11, Slc41a2, Nopchap1, Aldh1l2, Washc4, Nuak1, Gm47962, Tcp11l2, Mterf2, Cry1, Abtb3, Pwp1,
Rtcb, Fbxo7, ENSMUSG00000097692, Syn3, Hsp90b1, Ttc41, ENSMUSG00000092686, Dram1, Arl1, Gm4925, Utp20, Ano4, Gas2l3, Scyl2, 1500026H17Rik, Slc25a3, Tmpo, Gm31592, Nedd1, Mir7688, Amdhd1, Ccdc38, Nr2c1, Tmcc3, Cep83,
Cep83os, Cradd, Socs2, 5730420D15Rik, Mrpl42, Ube2n, Nudt4, ENSMUSG00000112439, ENSMUSG00000096486, Gm48427, Gm33782, Btg1, Gm48521, Atp2b1, Poc1b, Galnt4, Gm48768, Gm34574, Kitl, Cep290, Tmtc3, Rlig1, Rassf9, Tmtc2, Gm15663,
Ccdc59, Mettl25, Ppp1r12a, Pawr, Gm36283, E2f7, Osbpl8, Bbs10, Phlda1, Gm28592, Gm47865, Tmem19, Lgr5, Cct2, Frs2, Cpsf6, Cpm, ENSMUSG00000096357, Nup107, Rap1b, Cand1, Grip1, Helb, Tmbim4, Llph,
ENSMUSG00000112716, Gm15910, Msrb3, ENSMUSG00000086522, Lemd3, Tbc1d30, ENSMUSG00000111926, Tbk1, Kics2, Mirlet7i, ENSMUSG00000112237, Slc16a7, Lrig3, Atp23, Avil, Tsfm, Cyp27b1, Cdk4, B4galnt1, Slc26a10, Arhgef25, Dtx3, F420014N23Rik, Pip4k2c, Dctn2,
Mbd6, ENSMUSG00000092593, Ddit3, ENSMUSG00000092384, LOC139637967, Gli1, Nxph4, ENSMUSG00000086499, Lrp1, Nab2, ENSMUSG00000040195, ENSMUSG00000087163, Rdh1, Rdh16f1, Naca, Ptges3, Baz2a, Gls2, Stat2, Cnpy2, Cs, Coq10a, Nabp2, Gm26347, Myl6,
Zc3h10, ENSMUSG00000105001, Pa2g4, Rps26, Ikzf4, Suox, Rab5b, Dgka, Pym1, Tmem198b, Dnajc14, Ormdl2, Sarnp, Cd63, Bloc1s1, ENSMUSG00000081208, Eif4enif1, Drg1, Patz1, Pik3ip1, Gm12592, Limk2, Selenom, Smtn, Osbp2,
4921536K21Rik, Dusp18, Slc35e4, Gal3st1, Mtfp1, Sec14l2, Sf3a1, Ccdc157, Tbc1d10a, Castor1, Lif, Nf2, Nipsnap1, Ap1b1, Rasl10a, Gas2l1, Ewsr1, Rhbdd3, Kremen1, Znrf3, Xbp1, Ccdc117, Mrps24, Urgcp, Ube2d-ps,
Polm, Pold2, Ykt6, Ddx56, Ogdh, Zmiz2, Ppia, Snora9, Snhg15, Ccm2, Gm24000, Tbrg4, Adcy1, Igfbp3, Gm11990, Hus1, Gm11992, Sun3, Upp1, Zpbp, Fignl1, Sec61g, Egfr, Gm12016, Etaa1,
ENSMUSG00000086468, Gm12023, Spred2, Actr2, Rab1a, Cep68, Slc1a4, Peli1, Vps54, Ugp2, Otx1, Ehbp1, Tmem17, Gm12052, B3gnt2, Zrsr1, Commd1, Commd1b, Fam161a, Usp34, Ahsa2, 1700030C12Rik, Gm47279, Sanbr, Rel,
Bcl11a, Gm12064, Vrk2, ENSMUSG00000068314, Ppp4r3b, ENSMUSG00000086725, Mtif2, Rps27a, Clhc1, Rtn4, Eml6, Sptbn1, Gm8098, Cimip6, Psme4, Bod1, Snrnp25, Mpg, Nprl3, Ubtd2, Stk10, Fbxw11, Gm12111, Fgf18, Npm1,
Tlx3, Gm12116, Spdl1, Slit3, Pank3, Rars1, Wwc1, Gm12135, Mat2b, Nudcd2, Hmmr, Ccng1, Gm12148, Pwwp2a, Ttc1, Rnf145, ENSMUSG00000076031, ENSMUSG00000081251, Thg1l, Sgcd, Or2o1, Zfp62, Mgat1, Cnot6, ENSMUSG00000081934,
Tbc1d9b, Mgat4b, Gm26542, Maml1, Canx, Hnrnph1, Adamts2, ENSMUSG00000085564, Zfp879, Zfp2, Zfp354b, Clk4, Msantd5l, Hnrnpab, Nhp2, Rmnd5b, N4bp3, D930048N14Rik, Trappc2b, Sar1b, Jade2, Gm39822, Xtbd1, Cdkl3, Ppp2ca,
ENSMUSG00000093006, Vdac1, 9530068E07Rik, Hspa4, Uqcrq, Gm12212, ENSMUSG00000049427, Septin8, Kif3a, A430108G06Rik, Rad50, Mir7671, Irf1, Carinh, Slc22a5, Pdlim4, P4ha2, Fnip1, Rapgef6, Lyrm7, Tnip1, Anxa6, Gm2a, Slc36a1, Fat2,
Sparc, G3bp1, Gm24253, ENSMUSG00000084169, Galnt10, Gm12249, Larp1, Cnot8, Sh3bp5l, Zfp672, 2810021J22Rik, Zfp39, ENSMUSG00000086063, Rnf187, Trim17, H2ac25, H2bc26, ENSMUSG00000106175, Iba57, Mrpl55, 2610507I01Rik, 2310033P09Rik, ENSMUSG00000072898, Arf1, Wnt3a,
Wnt9a, Zkscan17, 4933439C10Rik, ENSMUSG00000088950, Cops3, Rasd1, Pemt, Rai1, 4930412M03Rik, ENSMUSG00000098349, Tom1l2, Drc3, Gid4, Atpaf2, Flii, Top3a, Smcr8, Shmt1, Map2k3, Map2k3os, Usp22, Rps13-ps5, Aldh3a1, Aldh3a2, Mapk7,
Gm12272, Ulk2, Akap10, Specc1, Adora2b, Ncor1, Pigl, Ubb, ENSMUSG00000087120, Trim16, ENSMUSG00000086677, Cdrt4, Cdrt4os2, Pmp22, Gm12290, Elac2, ENSMUSG00000076394, Arhgap44, Map2k4, Zkscan6, Pirt, Tmem220, Adprm, Sco1, Gas7,
Usp43, ENSMUSG00000055134, Ndel1, Rpl26, Slc25a35, Pfas, Aurkb, Borcs6, ENSMUSG00000072809, Snord118, Gm12306, ENSMUSG00000088787, Vamp2, Per1, 9130213A22Rik, Aloxe3, Alox8, Gucy2e, Cntrob, Trappc1, Kcnab3, Rnf227, Cyb5d1, Naa38, Tmem88,
Kdm6bos, Wrap53, Trp53, Sox15, Mpdu1, Mir1934, Senp3, Tnfsf13os, Tnfsf13, Tnfsfm13, Tnfsf12, Zbtb4, Chrnb1, Tmem102, Nlgn2, Tmem256, Plscr3, Tnk1, Tmem95, Kctd11, Mir6924, Gm23226, Med31, 4930563E22Rik, Smtnl2,
Ggt6, Mybbp1a, Ube2g1, Zzef1, Cyb5d2, Pafah1b1, Mettl16, Sgsm2, Rtn4rl1, Rpa1, Smyd4, Wdr81, Mir22hg, Mir22, Tlcd2, Prpf8, Rilp, Inpp5k, Myo1c, Crk, Ywhae, Doc2b, ENSMUSG00000087059, Gm16075, Rflnb,
Vps53, Tlcd3a, Dbil5, Gemin4, Nxn, Timm22, Abr, Blmh, Ssh2, Ankrd13b, Git1, Trp53i13, Abhd15, Nufip2, Myo18a, Pipox, Phf12, Dhrs13, Dhrs13os, Flot2, Fam222b, Traf4, Tlcd1, Mir7653, Rpl23a,
ENSMUSG00000065676, Rab34, Proca1, Supt6, Sdf2, Spag5, Aldoc, Pigs, Unc119, Foxn1, Slc46a1, Poldip2, Vma12, Ift20, Tnfaip1, Nlk, Ccnq, Lyrm9, Ksr1, Wsb1, Nf1, Gm24887, Rab11fip4os2, ENSMUSG00000084969, ENSMUSG00000086474,
Crlf3, Rnf135, Rhot1, Rhbdl3, Zfp207, Psmd11, Cdk5r1, 5530401A14Rik, Ccl2, Gm17268, Ccl7, Cct6b, Zfp830, Lig3, Gm11423, Rad51d, Slfn8, AA465934, Ap2b1, Mmp28, Taf15, Ddx52, Synrg, Dusp14, Tada2a,
Aatf, Lhx1, Mrm1, Dhrs11, 4930502E09Rik, Usp32, ENSMUSG00000088136, Ppm1d, Mir5110, Bcas3os2, ENSMUSG00000080823, Brip1, Brip1os, Ints2, Med13, Rnft1, Tubd1, Rps6kb1, Vmp1, Ptrh2, Cltc, Dhx40, Pctp, Mmd, Cox11,
Stxbp4, Tom1l1, Gm22762, Utp18, Mbtd1, Tob1, Ankrd40cl, Luc7l3, Ankrd40, Cacna1g, Spata20, Epn3, Rsad1, Acsf2, Lrrc59, Xylt2, Gm11542, Col1a1, ENSMUSG00000089404, Ppp1r9b, Samd14, Pdk2, Itga3, Dlx4, Dlx4os,
ENSMUSG00000085992, Fam117a, Gm11521, Slc35b1, Gm29477, Spop, Gm9796, Zfp652, Zfp652os, Phospho1, Gngt2, Ube2z, Atp5mc1, ENSMUSG00000078706, Hoxb9, Hoxb7, Hoxb6, Hoxb5, ENSMUSG00000075589, Hoxb2, Hoxb3os, Snx11, Nfe2l1, Cdk5rap3, D030028A08Rik,
Sp2, Kpnb1, Npepps, Gm11592, Mrpl45, Socs7, Arhgap23, ENSMUSG00000047988, Srcin1, Cisd3, Pcgf2, Psmb3, Pip4k2b, Mir8102, Cwc25, Fbxo47, Gm11630, Cacnb1, Gm11629, Stac2, Fbxl20, Mien1, Gm12352, Ormdl3, Gsdma3,
Srsf3-ps, Psmd3, ENSMUSG00000085955, Nr1d1, Msl1, Gm12359, Casc3, Rapgefl1, Cdc6, Rara, Gjd3, Igfbp4, Tns4, Krt28, Krt10, Gm11940, Krtap16-1, Krtap17-1, Gm52966, Krt15, Krt17, Krt42, ENSMUSG00000086163, Eif1, Fkbp10,
P3h4, Klhl10, Nt5c3b, Klhl11, Acly, Odad4, Cnp, Hspb9, Stat5a, Stat3, Cavin1, Naglu, Coasy, Mlx, Retreg3, Tubg1, Cntnap1, Ccr10, Ezh1, Wnk4, Coa3, Cntd1, Psme3, Aarsd1, Rundc1,
Gm27029, Ptges3l, Rpl27, Vat1, Nbr1, Brca1, Arl4d, Dhx8, Dusp3, Cfap97d1, Lsm12, Hdac5, Mir8101, Hrob, Tmub2, Atxn7l3, Ubtf, Rundc3a, Gpatch8, Gm11627, ENSMUSG00000086283, Ccdc43, C1ql1, Dcakd, Plcd3,
Acbd4, Hexim1, Spata32, Map3k14, ENSMUSG00000078635, Arhgap27, Plekhm1, Rprml, Wnt9b, Nsf, Arf2, Crhr1, Cdc27, Myl4, Cyb561, Gm9910, Taco1, ENSMUSG00000085255, Map3k3, Limd2, ENSMUSG00000075480, Strada, Ddx42, Ftsj3, Psmc5,
Smarcd2, Ern1, Snord104, Gm22711, ENSMUSG00000105884, Tex2, Polg2, Cep95, Ddx5, Smurf2, ENSMUSG00000099125, Kpna2, 1810010H24Rik, Bptf, Nol11, ENSMUSG00000081360, Gm11714, Pitpnc1, Helz, ENSMUSG00000059706, Cacng4, Prkca, Cep112, Axin2, Gm11670,
Rgs9, ENSMUSG00000099630, Gna13, Wipi1, Prkar1a, Fam20a, Kcnj2, Sox9, ENSMUSG00000087259, 4732490B19Rik, Cog1, Cpsf4l, Cdc42ep4, Sdk2, 1700001J04Rik, 1700092K14Rik, 4932435O22Rik, Rpl38, Ttyh2, Kif19a, Gprc5c, Nherf1, Fdxr, Otop3, Cdr2l,
Mrpl58, Slc16a5, ENSMUSG00000085651, Jpt1, Sumo2, Nup85, Gga3, Mrps7, Mif4gd, Grb2, Tmem94, Tsen54, Caskin2, Llgl2, Smim5, Erln, ENSMUSG00000087064, Itgb4, Galk1, H3f3b, Unc13d, Wbp2, Trim47, Mrpl38, Acox1,
Ten1, Evpl, Exoc7, Ubald2, Rpl36-ps1, Sphk1, Sphkos, Snhg16, Snord1c, St6galnac2, Jmjd6, Mettl23, Srsf2, Sec14l1, Septin9, Gm34418, Gm11733, Tmc6, Gm11724, Syngr2, Gm20708, Afmid, Tk1, Birc5, Socs3,
Pgs1, Cyth1, Usp36, Timp2, Cant1, Engase, Cbx8, Cbx4, Card14, Mir1932, Endov, A930037H05Rik, Nptx1, Gm11762, Rptor, Chmp6, Gm11766, Baiap2, Gm11767, Cep131, Slc38a10, ENSMUSG00000085636, Reno1, ENSMUSG00000043993, Bahcc1,
0610009L18Rik, Actg1, Faap100, Nploc4, Oxld1, Ccdc137, Hgs, Arl16, Mrpl12, Slc25a10, ENSMUSG00000086929, Arhgdia, ENSMUSG00000102881, Pcyt2, Mafg, Pycr1, ENSMUSG00000053613, Aspscr1, Cenpx, Lrrc45, Cbr2, Dus1l, Fasn, Ogfod3, Hexd,
Narf, Foxk2, Wdr45b, Rab40b, Fn3krp, Fn3k, Qtgal, Metrnl, Ptchd3, Gm15643, Rab10os, Rab10, Kif3c, Asxl2, 1110002L01Rik, Dtnb, Dtnbos, Efr3b, Dnajc27, Adcy3, Cenpo, Ptrhd1, Ncoa1, Pfn4, Fam228b,
Mfsd2b, Ubxn2a, Atad2b, Klhl29, 2810032G03Rik, Rhob, 5033421B08Rik, Sdc1, ENSMUSG00000096940, Laptm4a, Wdr35, Rdh14, Kcns3, Smc6, Gen1, Vsnl1, ENSMUSG00000097627, Mycn, Nbas, Lratd1, Ntsr2, Rock2, Slc66a3, Pdia6, Nol10,
ENSMUSG00000114024, Odc1, ENSMUSG00000113093, Hpcal1, Cpsf3, ENSMUSG00000062352, Adam17, Gm49586, Ywhaq, Gm4419, Gm19196, Taf1b, Grhl1, Rrm2, Mboat2, 2900060N12Rik, Kidins220, ENSMUSG00000113774, Id2, Cmpk2, Rnaseh1, Trappc12, Tmem18, Fam110c, Lamb1,
Dld, Bcap29, Dus4l, Cog5, Hbp1, Ccdc71l, Nampt, Sypl1, 4933406C10Rik, Atxn7l1, Gm47506, Polr1f, Snx13, Ahr, Gm48236, Agr2, Bzw2, Ankmy2, Lrrc72, Sostdc1, Crppa, ENSMUSG00000091007, Arl4a, Arl4aos, Scin,
Ifrd1, Gm7008, Mir1938, Dock4, Zfp277, ENSMUSG00000114166, Immp2l, Lrrn3, Dnajb9, Mir5627, Pnpla8, Gm47096, Stxbp6, G2e3, Hectd1, Nubpl, Gm47431, Arhgap5, ENSMUSG00000064663, 1700031P21Rik, ENSMUSG00000064489, Gm47552, Sptssa, Gm40884, Eapp,
ENSMUSG00000096349, Cfl2, ENSMUSG00000113209, Mettl28, Srp54a, Ppp2r3c, Prorp, Rpl18a-ps1, Nfkbia, ENSMUSG00000112348, Ralgapa1, ENSMUSG00000046747, ENSMUSG00000092949, Brms1l, Sec23a, Gemin2, Trappc6b, Mia2, Gm527, Klhl28, Togaram1, Prpf39, Fancm, Gm47870, Mgat2,
Rpl36al, Dnaaf2, 9330151L19Rik, Gm49383, Pole2, Gm47545, Klhdc2, Nemf, Arf6, ENSMUSG00000052673, 5830428M24Rik, Sos2, Atl1, Map4k5, Pygl, Trim9, ENSMUSG00000112945, Tmx1, ENSMUSG00000114005, Frmd6, ENSMUSG00000113900, Arid4a, 3110056K07Rik, Timm9, 2700049A03Rik,
Gpr135, L3hypdh, Jkamp, Pcnx4, Dhrs7, Ppm1a, Mnat1, Gm33929, Cdc50b, Prkch, Gm8075, Gm48823, Hif1a, ENSMUSG00000087700, Snapc1, Ppp2r5e, Wdr89, Mthfd1, Gm47525, Zbtb1, Zbtb25, Plekhg3, Mir5135, AI463170, Sptb,
Gpx2, Rab15, Fntb, Max, Fut8, ENSMUSG00000112150, Gphn, Gm48226, Pals1, Plek2, Tmem229b, Pigh, Rdh12, Rad51b, Zfyve26, ENSMUSG00000112545, ENSMUSG00000097729, Gm47767, Actn1, Exd2, Erh, Slc39a9, ENSMUSG00000044062, Plekhd1, Gm26796,
Susd6, Gm47941, 1700052I22Rik, Srsf5, ENSMUSG00000112880, Mir3067, Cox16, Sipa1l1, Rgs6, Dpf3, Dcaf4, Papln, Numb, Riox1, Gm26571, Acot2, Acot1, ENSMUSG00000113776, Mideas, Ptgr2, Zfp410, Gm47484, Fam161b, Coq6, Rnf113a2,
Aldh6a1, Lin52, Abcd4, Isca2, Npc2, Ltbp2, Fcf1, Arel1, Ylpm1, Dlst, Rps6kl1, Eif2b2, Tmed10, Gm47819, Fos, Ttll5, Erg28, Tgfb3, Gm48008, Angel1, Irf2bpl, Cipc, Ahsa1, Vipas39, ENSMUSG00000106561,
Ism2, Sptlc2, Slirp, ENSMUSG00000079036, Dio2, Gm26512, ENSMUSG00000086689, Gm8378, Ston2, Sel1l, Flrt2, Galc, Gm47439, Kcnk10, Ttc8, 3300002A11Rik, Gm47132, Foxn3, Gm47177, ENSMUSG00000114190, 1700064M15Rik, Efcab11, Calm1, Gm40557, Gm10432,
Ttc7b, Dglucy, ENSMUSG00000097160, Ccdc88c, Ppp4r3a, D130020L05Rik, Tc2n, Fbln5, Trip11, ENSMUSG00000093579, Atxn3, Lgmn, Golga5, Itpk1, Ubr7, Gm20604, Gon7, Gm28051, Btbd7, Prima1, Otub2, Ddx24, Ifi27, Ifi27l2a, Serpina9,
Serpina4-ps1, Serpina3h, Serpina3i, Serpina3k, Serpina3m, Dicer1, ENSMUSG00000021101, Clmn, Syne3, Glrx5, ENSMUSG00000088789, Mir3069, ENSMUSG00000113722, Atg2b, Gskip, Papola, Vrk1, 1700013N06Rik, Gm16087, Ccdc85c, Cyp46a1, Evl, Degs2, Slc25a29, Wars1,
Wdr25, Ppp2r5c, Gm19605, ENSMUSG00000113361, Dync1h1, Gm35558, Hsp90aa1, Gm26912, Zfp839, Tecpr2, Cinp, Ankrd9, Rcor1, Traf3, Eif5, Mark3, 2810029C07Rik, Ckb, Trmt61a, Coa8, Bag5, Klc1, Zfyve21, Xrcc3, 5033406O09Rik,
Mir203, Kif26a, Gm38123, B020018J22Rik, Tmem179, Adss1, Akt1, ENSMUSG00000103898, Cep170b, Clba1, Cdca4, Gm47474, ENSMUSG00000113830, Jag2, Nudt14, ENSMUSG00000097476, Btbd6, Brf1, 9230104M06Rik, Zfp386, Vipr2, Dync2i1, Esyt2, Gm48079, Ncapg2,
D430020J02Rik, Sp4, Macc1, ENSMUSG00000096107, Gdi2, Tasor2, Asb13, ENSMUSG00000113259, Calml3, Net1, ENSMUSG00000053499, Klf6, Gm47514, ENSMUSG00000114195, Wdr37, Gm48374, Idi1, Gm48574, Gtpbp4, Larp4b, Zmynd11, Mtr, Edaradd, Ero1b, Lyst,
B3galnt2, Tbce, Gm48017, Ggps1, Arid4b, Psma2, Mrpl32, AW209491, Gli3, Inhba, Rala, ENSMUSG00000113528, Vps41, Stard3nl, Gm42683, Epdr1, Sfrp4, Trim27, Pgbd1, ENSMUSG00000085788, ENSMUSG00000082396, H2ac13, H2bc13, ENSMUSG00000105014, H3c10,
H4c11, H2ac15, H2bc15, ENSMUSG00000105580, Zfp322a, Abt1, ENSMUSG00000104750, H4c8, Gm11335, H2ac10, ENSMUSG00000105109, H3c6, H2bc6, H1f4, ENSMUSG00000080741, H2bc4, H2ac6, ENSMUSG00000104997, H1f2, H3c3, H2bc3, H2ac5-ps, ENSMUSG00000106595, H4c1, H3c1,
H1f1, Carmil1, Cmah, ENSMUSG00000084788, Gmnn, BC005537, Acot13, Tdp2, Mrs2, Sox4, A330102I10Rik, Cdkal1, E2f3, Mboat1, Exoc2, ENSMUSG00000056257, Gm11373, A530084C06Rik, ENSMUSG00000086144, Foxc1, Gmds, ENSMUSG00000113965, Wrnip1, Serpinb1a, Serpinb6c,
1110046J04Rik, Serpinb6a, Ripk1, Bphl, Tubb2a, 4930447K03Rik, Psmg4, Slc22a23, Pxdc1, Gm15908, Gm47150, Fam50b, Prpf4b, ENSMUSG00000113170, Eci2, Gm40910, Rpp40, Gm48746, ENSMUSG00000114708, Gm29458, Gm47734, ENSMUSG00000100022, ENSMUSG00000114665, Gm47754, ENSMUSG00000114828,
Rreb1, Riok1, Cage1, Dsp, ENSMUSG00000103789, ENSMUSG00000114525, Bmp6, Gm47994, Txndc5, Eef1e1, Slc35b3, ENSMUSG00000096932, ENSMUSG00000114300, ENSMUSG00000114491, Gm47039, Gm47061, Tfap2a, Gm47067, Gm48107, Gcnt2, ENSMUSG00000114662, Pak1ip1, A730081D07Rik, Smim13, Tmem170b,
Adtrp, Gm37698, ENSMUSG00000100071, Hivep1, Gfod1, Sirt5, Mcur1, Rnf182, Gm33195, Dtnbp1, Mylip, 5033430I15Rik, Atxn1, Gm34991, Fam8a1, Nup153, Kif13a, ENSMUSG00000089131, Tpmt, Kdm1b, Rnf144b, 4930471G24Rik, 4931429P17Rik, Id4, A330033J07Rik,
Zfp169, ENSMUSG00000053181, ENSMUSG00000097375, Gm37238, Ptpdc1, Phf2, ENSMUSG00000086889, Fam120a, Ninj1, Bicd2, Ippk, Fbxw17, Spin1, Gm32834, Shc3, Secisbp2, Sema4d, Gadd45g, Gm37872, ENSMUSG00000113399, Syk, ENSMUSG00000113737, Nfil3, Msx2, ENSMUSG00000063166
